dendrite (GO:0030425)
Mus musculus, miEAA, GO Annotations indirect mature

microRNAs (440):
mmu-let-7a-5p, mmu-let-7b-5p, mmu-let-7c-5p, mmu-let-7d-5p, mmu-let-7e-5p, mmu-let-7f-5p, mmu-let-7g-5p, mmu-let-7i-5p, mmu-miR-100-5p, mmu-miR-101a-3p, mmu-miR-101b-3p, mmu-miR-103-3p, mmu-miR-105, mmu-miR-106a-5p, mmu-miR-10a-5p, mmu-miR-10b-5p, mmu-miR-1187, mmu-miR-1191a, mmu-miR-1192, mmu-miR-1193-5p, mmu-miR-1195, mmu-miR-1198-5p, mmu-miR-1199-5p, mmu-miR-122-5p, mmu-miR-124-3p,
mmu-miR-124-5p, mmu-miR-1251-5p, mmu-miR-125a-5p, mmu-miR-125b-2-3p, mmu-miR-125b-5p, mmu-miR-1264-3p, mmu-miR-126a-5p, mmu-miR-128-3p, mmu-miR-129-1-3p, mmu-miR-129-2-3p, mmu-miR-129-5p, mmu-miR-1298-5p, mmu-miR-1306-5p, mmu-miR-130a-3p, mmu-miR-130b-3p, mmu-miR-132-3p, mmu-miR-134-5p, mmu-miR-136-5p, mmu-miR-137-3p, mmu-miR-139-5p, mmu-miR-141-3p, mmu-miR-142a-3p, mmu-miR-142a-5p, mmu-miR-143-3p, mmu-miR-143-5p,
mmu-miR-144-3p, mmu-miR-146a-3p, mmu-miR-146a-5p, mmu-miR-146b-5p, mmu-miR-148a-3p, mmu-miR-148b-3p, mmu-miR-149-5p, mmu-miR-150-5p, mmu-miR-152-3p, mmu-miR-153-3p, mmu-miR-155-5p, mmu-miR-15a-5p, mmu-miR-16-5p, mmu-miR-17-5p, mmu-miR-181a-5p, mmu-miR-181b-5p, mmu-miR-181c-5p, mmu-miR-181d-5p, mmu-miR-184-3p, mmu-miR-1843b-5p, mmu-miR-185-5p, mmu-miR-186-5p, mmu-miR-188-5p, mmu-miR-1892, mmu-miR-1894-3p,
mmu-miR-1894-5p, mmu-miR-1896, mmu-miR-1897-5p, mmu-miR-18a-5p, mmu-miR-18b-5p, mmu-miR-1902, mmu-miR-1903, mmu-miR-1905, mmu-miR-1906, mmu-miR-190a-5p, mmu-miR-1912-3p, mmu-miR-1927, mmu-miR-1930-5p, mmu-miR-1931, mmu-miR-1933-3p, mmu-miR-1934-5p, mmu-miR-1938, mmu-miR-1942, mmu-miR-1943-5p, mmu-miR-1948-3p, mmu-miR-1950, mmu-miR-1954, mmu-miR-1955-5p, mmu-miR-1958, mmu-miR-195a-5p,
mmu-miR-1960, mmu-miR-1961, mmu-miR-1964-5p, mmu-miR-1966-5p, mmu-miR-1970, mmu-miR-1971, mmu-miR-1981-5p, mmu-miR-199a-3p, mmu-miR-199a-5p, mmu-miR-199b-3p, mmu-miR-19a-3p, mmu-miR-19b-3p, mmu-miR-1a-3p, mmu-miR-1b-3p, mmu-miR-1b-5p, mmu-miR-200a-3p, mmu-miR-200b-3p, mmu-miR-200c-3p, mmu-miR-202-5p, mmu-miR-203-3p, mmu-miR-203-5p, mmu-miR-204-5p, mmu-miR-205-5p, mmu-miR-206-3p, mmu-miR-207,
mmu-miR-20a-5p, mmu-miR-210-3p, mmu-miR-210-5p, mmu-miR-211-5p, mmu-miR-212-5p, mmu-miR-2136, mmu-miR-216a-5p, mmu-miR-216b-5p, mmu-miR-218-5p, mmu-miR-2183, mmu-miR-21a-5p, mmu-miR-22-3p, mmu-miR-221-3p, mmu-miR-223-3p, mmu-miR-23a-3p, mmu-miR-24-3p, mmu-miR-26a-5p, mmu-miR-27a-3p, mmu-miR-27b-3p, mmu-miR-290a-5p, mmu-miR-291a-3p, mmu-miR-291a-5p, mmu-miR-291b-3p, mmu-miR-291b-5p, mmu-miR-292a-5p,
mmu-miR-294-3p, mmu-miR-295-3p, mmu-miR-296-3p, mmu-miR-297a-5p, mmu-miR-297b-3p, mmu-miR-297b-5p, mmu-miR-297c-5p, mmu-miR-298-5p, mmu-miR-299a-3p, mmu-miR-29a-3p, mmu-miR-29b-3p, mmu-miR-29c-3p, mmu-miR-301a-3p, mmu-miR-301b-3p, mmu-miR-302a-3p, mmu-miR-302b-3p, mmu-miR-302d-3p, mmu-miR-3057-3p, mmu-miR-3057-5p, mmu-miR-3058-3p, mmu-miR-3059-5p, mmu-miR-3060-3p, mmu-miR-3061-3p, mmu-miR-3062-5p, mmu-miR-3063-3p,
mmu-miR-3064-5p, mmu-miR-3065-5p, mmu-miR-3067-5p, mmu-miR-3069-3p, mmu-miR-3071-5p, mmu-miR-3074-2-3p, mmu-miR-3074-5p, mmu-miR-3078-5p, mmu-miR-3082-3p, mmu-miR-3082-5p, mmu-miR-3084-3p, mmu-miR-3085-3p, mmu-miR-3086-3p, mmu-miR-3087-3p, mmu-miR-3089-5p, mmu-miR-3090-3p, mmu-miR-3092-3p, mmu-miR-3093-5p, mmu-miR-3097-3p, mmu-miR-3097-5p, mmu-miR-30a-5p, mmu-miR-30b-5p, mmu-miR-30c-5p, mmu-miR-30d-5p, mmu-miR-30e-5p,
mmu-miR-31-5p, mmu-miR-3100-5p, mmu-miR-3102-3p, mmu-miR-3102-5p, mmu-miR-3103-3p, mmu-miR-3105-5p, mmu-miR-3106-5p, mmu-miR-3108-5p, mmu-miR-3110-3p, mmu-miR-3110-5p, mmu-miR-3112-5p, mmu-miR-3113-5p, mmu-miR-320-3p, mmu-miR-323-3p, mmu-miR-323-5p, mmu-miR-324-3p, mmu-miR-324-5p, mmu-miR-325-3p, mmu-miR-326-3p, mmu-miR-327, mmu-miR-328-3p, mmu-miR-329-3p, mmu-miR-33-5p, mmu-miR-330-5p, mmu-miR-331-3p,
mmu-miR-335-3p, mmu-miR-335-5p, mmu-miR-337-3p, mmu-miR-338-3p, mmu-miR-338-5p, mmu-miR-339-3p, mmu-miR-339-5p, mmu-miR-340-5p, mmu-miR-342-3p, mmu-miR-343, mmu-miR-344-3p, mmu-miR-344d-3p, mmu-miR-344e-3p, mmu-miR-344f-5p, mmu-miR-345-3p, mmu-miR-3470a, mmu-miR-3470b, mmu-miR-3471, mmu-miR-3473a, mmu-miR-3473b, mmu-miR-3473c, mmu-miR-3473d, mmu-miR-3474, mmu-miR-34a-5p, mmu-miR-34b-5p,
mmu-miR-34c-5p, mmu-miR-350-3p, mmu-miR-351-5p, mmu-miR-362-3p, mmu-miR-362-5p, mmu-miR-363-5p, mmu-miR-369-3p, mmu-miR-370-3p, mmu-miR-374b-5p, mmu-miR-374c-5p, mmu-miR-375-3p, mmu-miR-376b-3p, mmu-miR-376c-3p, mmu-miR-377-3p, mmu-miR-379-5p, mmu-miR-381-3p, mmu-miR-382-5p, mmu-miR-384-5p, mmu-miR-3969, mmu-miR-3970, mmu-miR-410-3p, mmu-miR-411-5p, mmu-miR-421-3p, mmu-miR-425-5p, mmu-miR-429-3p,
mmu-miR-431-5p, mmu-miR-434-3p, mmu-miR-448-3p, mmu-miR-449a-5p, mmu-miR-449b, mmu-miR-449c-5p, mmu-miR-450b-3p, mmu-miR-451a, mmu-miR-452-3p, mmu-miR-452-5p, mmu-miR-465a-3p, mmu-miR-465a-5p, mmu-miR-465b-3p, mmu-miR-465b-5p, mmu-miR-465c-3p, mmu-miR-465c-5p, mmu-miR-466a-3p, mmu-miR-466a-5p, mmu-miR-466b-3p, mmu-miR-466c-3p, mmu-miR-466d-3p, mmu-miR-466d-5p, mmu-miR-466e-3p, mmu-miR-466e-5p, mmu-miR-466f-3p,
mmu-miR-466h-3p, mmu-miR-466h-5p, mmu-miR-466i-3p, mmu-miR-466i-5p, mmu-miR-466j, mmu-miR-466k, mmu-miR-466l-3p, mmu-miR-466l-5p, mmu-miR-466m-3p, mmu-miR-466m-5p, mmu-miR-466n-3p, mmu-miR-466n-5p, mmu-miR-466o-3p, mmu-miR-466p-3p, mmu-miR-466p-5p, mmu-miR-466q, mmu-miR-467f, mmu-miR-467g, mmu-miR-471-3p, mmu-miR-483-5p, mmu-miR-488-3p, mmu-miR-495-3p, mmu-miR-503-5p, mmu-miR-509-5p, mmu-miR-5098,
mmu-miR-5101, mmu-miR-5104, mmu-miR-511-3p, mmu-miR-5114, mmu-miR-5119, mmu-miR-5120, mmu-miR-5124a, mmu-miR-5125, mmu-miR-5126, mmu-miR-5127, mmu-miR-5128, mmu-miR-5135, mmu-miR-539-3p, mmu-miR-539-5p, mmu-miR-540-5p, mmu-miR-541-5p, mmu-miR-543-3p, mmu-miR-544-5p, mmu-miR-546, mmu-miR-568, mmu-miR-574-5p, mmu-miR-582-5p, mmu-miR-590-3p, mmu-miR-592-5p, mmu-miR-599,
mmu-miR-653-5p, mmu-miR-654-3p, mmu-miR-664-3p, mmu-miR-665-3p, mmu-miR-666-3p, mmu-miR-667-3p, mmu-miR-668-3p, mmu-miR-669a-3-3p, mmu-miR-669a-3p, mmu-miR-669a-5p, mmu-miR-669b-5p, mmu-miR-669c-3p, mmu-miR-669c-5p, mmu-miR-669e-5p, mmu-miR-669f-3p, mmu-miR-669f-5p, mmu-miR-669g, mmu-miR-669l-5p, mmu-miR-669m-3p, mmu-miR-669m-5p, mmu-miR-669n, mmu-miR-669o-3p, mmu-miR-669p-5p, mmu-miR-672-3p, mmu-miR-672-5p,
mmu-miR-673-5p, mmu-miR-674-5p, mmu-miR-675-3p, mmu-miR-676-3p, mmu-miR-677-5p, mmu-miR-684, mmu-miR-687, mmu-miR-690, mmu-miR-691, mmu-miR-692, mmu-miR-694, mmu-miR-6948-5p, mmu-miR-696, mmu-miR-6999-3p, mmu-miR-7018-3p, mmu-miR-7023-3p, mmu-miR-703, mmu-miR-7053-3p, mmu-miR-706, mmu-miR-7068-3p, mmu-miR-709, mmu-miR-710, mmu-miR-712-5p, mmu-miR-713, mmu-miR-717,
mmu-miR-741-3p, mmu-miR-742-3p, mmu-miR-743a-3p, mmu-miR-743b-3p, mmu-miR-743b-5p, mmu-miR-758-3p, mmu-miR-759, mmu-miR-760-3p, mmu-miR-762, mmu-miR-764-3p, mmu-miR-764-5p, mmu-miR-7681-5p, mmu-miR-770-3p, mmu-miR-7a-1-3p, mmu-miR-7a-2-3p, mmu-miR-7a-5p, mmu-miR-7b-5p, mmu-miR-802-5p, mmu-miR-804, mmu-miR-8103, mmu-miR-872-5p, mmu-miR-874-3p, mmu-miR-875-3p, mmu-miR-875-5p, mmu-miR-876-5p,
mmu-miR-878-5p, mmu-miR-879-5p, mmu-miR-881-3p, mmu-miR-882, mmu-miR-883a-3p, mmu-miR-883a-5p, mmu-miR-883b-3p, mmu-miR-883b-5p, mmu-miR-9-5p, mmu-miR-92a-3p, mmu-miR-93-5p, mmu-miR-96-3p, mmu-miR-98-5p, mmu-miR-99a-5p, mmu-miR-99b-5p
